# Tef (thyrotroph embryonic factor)

Organism: Mus musculus
Source: TFLink, small-scale evidence

Targets (4):
- Acta1 (actin alpha 1, skeletal muscle): inferred by curator [ORegAnno]; PMID 15933209, 26578589
- Bik (BCL2-interacting killer): inferred by curator [TRRUST]; PMID 29087512, 19219069
- Chrnb1 (cholinergic receptor nicotinic beta 1 subunit): inferred by curator [ORegAnno]; PMID 15933209, 26578589
- Myh6 (myosin, heavy polypeptide 6, cardiac muscle, alpha): inferred by curator [ORegAnno]; PMID 15933209, 26578589
